Factor: ZFP42 (ZFP42 zinc finger protein)
Species: Homo sapiens
Database: ChIP-Atlas target genes
Method: ChIP-seq peaks within 1 kb of the transcription start site, averaged over public experiments; at most 1,000 genes are listed

Genes ranked by mean peak score (1000):
CWC25, TRIAP1, RBM42, RLF, TRMT44, ACOX3, TBL3, SSU72, GTF2H3, EIF2B1, C1D, PPIL4, SSNA1, ANAPC2, NOC4L, DDX51, FAM149B1, ECD, PINX1, RPS6KB2, AASDH, AP2B1, GPAM, RNF166, CTU2,
NUP153, GNAL, TMEM208, FBXL9P, MAGOHB, WDR53, SPTLC1, FBXO45, ATXN1L, ORMDL3, FANCD2, GAN, RANBP6, OXNAD1, DPH3, PHF7, BAP1, CCDC86, MED9, NOP9, DHRS1, MRPL55, TRMT61B, MRPL2, KLC4,
LANCL2, DNAJB12, RPL6, PTPN11, IPO11, SRRD, HPS4, CWF19L1, VAT1L, MTHFSD, MAGOH, ATRIP, WDR4, ZFAND2A, PELP1, DYNLT2, ERMARD, MFN2, NOLC1, ADPGK, MRM3, GLOD4, NFX1, TRUB1, RRP1,
ADAR, SLC35E1, NUP214, WDR75, MAPKAPK5, HAUS5, SPHK2, RPL18, SENP5, CCDC59, LINGO2, RPS8, CMTR1, NUP155, GTPBP10, BDP1, SETD3, CCNK, USP14, CFAP410, CENPW, COPS8, SDE2, PPWD1, CENPK,
SCFD2, LDAH, EXOSC9, EIF1AY, PUM3, THUMPD1, BCL2L2-PABPN1, BCL2L2, WDR74, TSN, MAP3K7, SLC35F5, PGBD4, EMC7, DHX40, DUS2, DDX28, IDH3B, NPHP1, KPTN, RPL9, NRAS, LIAS, POLR3F, DZANK1,
WFDC3, RMDN3, DNTTIP1, NUFIP1, NCBP2AS2, NCBP2, GPALPP1, UQCC4, QTRT2, POMZP3, CCDC191, MED6, AP5S1, CCNA2, MRPL4, CCDC69, RANBP2, PABIR1, RAD18, NDUFA10, ZNG1E, ZNF614, FASTKD4, DDX19A, ZNF721,
PIGG, RECQL4, LRRC14, RPL23, RBM18, MRRF, VPS37A, CNOT7, ZNF426, PFAS, RRP1B, HSF2BP, TBCCD1, DNAJB11, CYP46A1, WDFY1, RNPS1, POLR2K, CDADC1, CDK11A, SERP1, EIF2A, ZNF26, POLR1F, PRKRIP1,
TFPT, PRPF31, FNDC3B, CHMP1B, ZNG1A, RFT1, TBC1D22A, NDC80, METTL4, ZNG1C, NUP42, APTX, VPS4B, PEX10, TRMT5, SLC38A6, RRM1, OGDH, MECR, UBR4, MMUT, CENPQ, AOPEP, ZDHHC3, PURB,
EXOSC7, MIA3, TUBGCP6, AFG2A, NUDT6, RPLP2, KIF15, KIAA1143, CCDC124, UTP15, MORF4L1, ANKRA2, SUPV3L1, ARHGEF7, FDXR, SNRPC, NAF1, NAA40, VAMP3, PWP1, MED20, BYSL, CDK11B, CHLSN, SRSF11,
LRRC40, RABL3, GTF2E1, CHMP4A, TMEM181, SMPD4, MZT2B, EFTUD2, DNAAF19, CLPTM1L, TMEM237, MBIP, SF3B5, PSMB2, NDUFV1, MDN1, DNAJC30, BUD23, SPRYD4, TMEM71, RNH1, PHF20L1, TSLIG2, SECISBP2, PPP4R3A,
ANKRD17, TRAK2, STRADB, NAT10, STEEP1, NDUFB6, SKIC8, TMEM203, NDOR1, DHDDS, LMBR1, DDX49, COPE, FDXACB1, CFAP68, ATP9B, RCE1, SENP3, FBXW9, SELENOK, CD320, TBL1X, BET1, SLC71A2, PLAA,
SLC71A3P, IFT74, ATG5, SRPRA, CTDP1, RNF141, WASHC5, NSMCE2, GNAS, BRMS1, PPIG, MED27, NGDN, XPNPEP3, ST13, USP42, TTLL5, ERG28, USP8, MRPS17, DNTTIP2, SLC10A7, NIPA2, TMEM230, CAAP1,
GUK1, UBE4A, GXYLT2, TTI1, RPRD1B, ZC3H18, TPR, ODR4, PDZRN3, ZNG1F, ZNF805, SEC16A, C9orf163, TMEM147, TBP, RNASEH1, PSMB1, ZNF830, CCT6B, ZFPL1, CDCA5, SPACA9, GUF1, AK8, BRCA1,
RNF139, DOCK7, MIB2, CENPBD1P, VCPKMT, KLHDC4, GHITM, ZNF181, RPL24, C2CD4C, SEZ6, GTF3C2, THAP4, ATG4B, SMU1, UROD, HECTD3, COQ7, PPP2R3B, FAM156B, FAM156A, PLEKHG5, ABT1, ZNG1B, ZNF133,
PISD, USP20, C9orf78, SKIC2, NELFE, GPHRA, MAD1L1, SNAPC5, KDM5A, CCDC77, KLHL7, TAF11, NUP133, SLC9B1, TMEM183A, ZNF304, ATAD3A, ABCF2, ZC3H3, TUFM, SH2B1, BRD10, COMMD1, CCT4, RPUSD2,
ANAPC10, ABCE1, STK16, GLB1L, THOC1, BLTP1, NOL10, SIVA1, TRAP1, LRRC57, HAUS2, ERLIN2, RTF2, CFAP263, XAB2, PEF1, METTL1, ELP5, EEF1AKMT3, CTDNEP1, MUL1, ATAD3B, WHR1, DXO, BOD1,
TPT1, SLC25A16, LOC102724594, U2AF1, TOMM6, AP1G1, PKN2, MZT2A, FAU, AIRIM, NCAPH2, LMF2, CHMP4B, HINT3, RAB39B, DOK4, OTUD6B, TFIP11, EPRS1, FBXW2, POLR1H, MTRNR2L2, IFT172, KLHL12, ZNF79,
ZCRB1, PPHLN1, EDF1, BLOC1S5, CTCF, OSBPL8, ISCU, ZC3H13, FAF1, ELP1, ABITRAM, DARS2, CENPL, MAP3K13, ISY1-RAB43, ISY1, SCAF11, ERCC5, ZNF268, SAP30BP, RECQL5, FBXW7, ADRA1A, PIGU, NBR1,
GPKOW, TBCK, AIMP1, PSKH1, PHF5A, ACO2, ZNRD2, PROSER1, NHLRC3, ZGRF1, LARP7, ZNF502, RFC1, RBM15B, PSME3, NRDC, EMC4, N4BP1, XPO4, SESN1, POLA1, CEP57L1, SPTY2D1, SNF8, PPAN-P2RY11,
PPAN, EIF2S2, SLC35D1, TRMT10C, CCNT1, PRC1, KIF7, ACAD9, FOXP4, ZNF460, THBS3, MTX1, UBAP2, HBS1L, ZNF2, RBM22, GMPPB, XRN1, GPSM3, ZNF140, ZNF653, STX18, NXF1, ALS2, WDHD1,
SOCS4, ITPRIP, DCAF1, RPS2, ZNF778, MTRNR2L8, ICE2, NELFA, C11orf65, DAB1, ZNF367, RAB8B, SGTA, UBL3, PRMT3, SLC25A3, PRRT1, PPT2, CNOT1, FAM76B, CEP57, C8orf33, MZF1, ZNF501, DRC8,
PDCD7, UBE2Q1, GAR1, HAUS7, PAK1IP1, C6orf52, ATG7, DRAP1, C11orf68, ZNF180, KCTD2, ATP5PD, HERC4, BRAF, BCL10, IQCC, TNKS, ZNF628, SPSB3, RPIA, TPD52L2, CCNT2, HDAC6, LONP1, CATSPERD,
SEC13, GAPDH, NPM3, FCF1, AREL1, RPL8, GZF1, SENP2, ATXN7L3, CCNH, ATP6V0B, SLC25A53, DHX33, ZNF266, ATG16L1, EXO1, PRDM4, C2orf69, CLN5, RPL31, BOD1L1, TRMT2A, RANBP1, PSTK, CACTIN,
TMEM9B, ACTR10, ZNF577, SLC2A1, NSUN6, SLC25A36, ICE1, NARS1, ELOC, UMPS, SLC35A5, ATG3, PHC1, PDHA1, TMEM70, DYNC2LI1, ZZEF1, NHP2, CYB5D2, CALM1, MYL12B, USP16, CACYBP, TRMT61A, ZNF706,
PHLDB2, PTOV1, RCAN1, FCSK, C22orf39, KMT5B, UBQLN1, METTL14, NAV2, FEM1A, HPS5, GTF2H1, DISP3, ZSWIM6, FAHD2A, PRR3, GNL1, PIK3R4, FBXL18, CCDC174, MAP2K1, UBA52, FMC1-LUC7L2, FMC1, TMX2,
MED19, SP1, HHIPL1, CCDC85C, TMEM198, CHPF, ATL2, ARF4, PNPLA4, TTC1, UBAC1, ZYX, ZNF576, IRGQ, DUS4L-BCAP29, DUS4L, COG5, WDR18, YY1AP1, GAS2L1, DAP3, APH1A, STOML2, NDST2, QRICH1,
MIF4GD, LEMD3, MCF2L2, OAZ3, NAPA, MRPL9, DOLPP1, TST, SIKE1, MPST, TRIM52, ST3GAL2, ROCK2, PDE7A, LURAP1, EDC3, GOLGA1, EMC2, TLE1, PAXIP1, PRMT9, PPP2R2D, AVPI1, SPAG9, GCDH,
ATRNL1, SPATA7, LYST, TAF9, SHF, RAD17, KLC1, AK6, ZCCHC9, TPP2, CDK5RAP2, NIPSNAP2, ITGB3BP, ING4, EFCAB7, COLGALT1, B4GALT7, RPS3, MRPL39, UQCRFS1, VEZF1, GDNF, RPN1, GALK2, VPS18,
NUP54, DEPDC1B, CCDC88A, TRMT10A, MTTP, COX7A2L, TIMM21, FBXO15, DNAJC25-GNG10, DNAJC25, CMSS1, CBR4, ZDHHC8, EPM2A, ZNF23, PTPN4, NUCKS1, LENG9, RAB3C, CAMLG, KCNH8, GPHRB, TPM3, PARP2, SORCS3,
SLC35B1, RAB11B, PRPF6, AMER3, ZNF263, WASHC2A, SF3A1, PACRGL, CGRRF1, CCDC157, YJU2B, BLOC1S1, ATXN7L2, MTMR10, MEF2A, COPS7B, ABR, TSR3, GNPTG, AFTPH, TMEM242, BMAL1, IFT52, CNOT8, ZFP36L1,
RNF138, MYADM, HSP90B1, HEXA, ADAT1, TPM4, LURAP1L, EEA1, MMGT1, FOXE3, VMA12, POLDIP2, PRKN, PHIP, PCNX1, PACRG, CSTF1, BDH1, AURKA, ZSCAN21, BRD3OS, SRPK1, SLC35A4, SENP6, RPS26,
PEX3, NDUFV3, CLDND1, APBB3, ADAT2, SCG3, RMDN2, PIN1, HOXC12, FOXJ2, TUT7, TAPT1, NOTCH2NLB, MRPS21, TTYH2, ZNF337, MBTPS1, ZFYVE28, WASF3, FOXD2, CFAP99, THRAP3, PCSK5, LCLAT1, KRAS,
DOT1L, SF3B2, GTPBP4, GID4, DPY19L4, ATPAF2, SPRED1, POGZ, FBXO33, AGAP1, PRKAR2B, NEK1, GRWD1, DPP10, DDX10, PAPLN, MTFR2, MED23, CYLD, ZNF668, ZNF646, SEC22C, NKTR, ARMC5, WDTC1,
TTBK1, PXT1, POT1, KCTD20, HNRNPA3, HECW2, ARHGAP5, VPS33A, PAN2, CENPI, DDX19B, CLASP2, ABI1, ZNF839, TTK, PGP, ING5, HTATSF1, ZNF160, SPATC1L, SLC35E2B, CCDC150, KMT2A, HSD17B14, PHACTR1,
KPNA4, XRCC2, TCP11L2, POLB, UBE2I, RTRAF, ROMO1, RNF7, RBMS1, POGLUT3, NFS1, NOTCH2, CCDC102A, UBE2B, SEPTIN2, RPGRIP1L, MARCHF5, HDLBP, FTO, CPEB3, CDKL3, TRAPPC10, MAD2L2, KEAP1, BHLHE23,
ADAMTS18, ACTR3, PPP6C, BBS7, SGPP2, ZNF165, RBMXL1, KYAT3, ATG14, ATG10, SSX2IP, POLR3D, PCBP2, KRABD3, ARHGAP20, TMX3, RPAP3, RNF220, PARK7, PAPOLB, HEY2, CCDC102B, APRT, PAK2, NUF2,
EIF2S1, ATP6V1D, ZNF660-ZNF197, ZNF660, RNMT, MIMS1, METTL13, C1QL1, TRMT6, MCM8, JUND, GCLM, CETN3, BCL6, SHBG, SAT2, LIFR, CHST10, ARHGEF12, YIPF2, TIMM29, RCOR3, PCSK6, FOXJ3, FBN2,
FAM168A, DSTYK, DNAJC19, TM9SF3, MTF2, GNAI2, GATB, ENAH, EEF1E1, WDR43, DDX23, ANAPC5, TOB2, MKS1, MED13L, ADIPOR1, TMEM163, TMEM106B, METTL25B, PFN2, ISG20L2, ASCC3, PPP1R12C, MTIF2, LINS1,
KBTBD6, ASB7, STK25, IRF2, TACC1, SCAP, MTA3, MAGI1, KCNG3, HMGCR, BCAP29, SLC30A3, GSC2, DDAH1, ZSWIM4, TSPYL4, GCC1, DSE, ATP8A1, ANKRD54, ZFAND6, SORT1, ETS1, BARX1, VPS26A,
SMAD5, EFCC1, CHMP6, CFAP92, NOCT, DPY19L3, ANKRD12, POLG, PITPNB, NECTIN3, ELAC1, UBE3B, NOTCH2NLA, FMNL2, CRACDL, C1orf74, COX5A, COMMD2, KIAA0232, IARS1, FAM169A, ATR, TNRC6B, PDZRN4, GTF3C4
